protein-DNA complex assembly (GO:0065004)
Homo sapiens, miEAA, GO Annotations indirect mature

microRNAs (15):
hsa-let-7e-5p, hsa-miR-106b-5p, hsa-miR-126-3p, hsa-miR-130b-3p, hsa-miR-155-5p, hsa-miR-17-5p, hsa-miR-181a-5p, hsa-miR-19b-3p, hsa-miR-203a-3p, hsa-miR-204-5p, hsa-miR-20a-5p, hsa-miR-20b-5p, hsa-miR-452-5p, hsa-miR-519d-3p, hsa-miR-93-5p
